# Regulation of Interleukin-1-Mediated Signaling Pathway (GO:2000659)

Organism: Homo sapiens
Source: Enrichr library GO Biological Process 2026
Set type: genes annotated to a Gene Ontology biological process
Resource: http://www.geneontology.org/

Genes (13):
- IL1A (interleukin 1 alpha)
- IL1B (interleukin 1 beta)
- IL1R1 (interleukin 1 receptor type 1)
- IL1R2 (interleukin 1 receptor type 2)
- IL1RAP (interleukin 1 receptor accessory protein)
- IL1RN (interleukin 1 receptor antagonist)
- IL6 (interleukin 6)
- OTUD4 (OTU deubiquitinase 4)
- PYDC1 (pyrin domain containing 1)
- TAX1BP1 (Tax1 binding protein 1)
- VRK2 (VRK serine/threonine kinase 2)
- ZBP1 (Z-DNA binding protein 1)
- ZNF675 (zinc finger protein 675)
